Gene list: PMC9746874-DataSheet1.PDF-41-SOX9 SOX9
Species: Homo sapiens
Database: Enrichr library Rummagene transcription factors
Study: PMC9746874
Set type: gene sets mined from supplementary tables of open-access papers
Resource: https://rummagene.com/

Genes (44):
SPAG1, SPARC, SPART, SPATA7, SPCS1, SPCS2, SPCS3, SPG21, SPINK1, SPINK4, SPINT2, SPIRE1, SPOUT1, SPP1, SPRYD7, SPSB3, SPTBN1, SQLE, SQOR, SRBD1, SRD5A3, SREK1IP1, SRP14, SRP19, SRP9,
SRPK2, SRSF11, SRSF8, SSB, SSBP1, SSNA1, SSR1, SSR2, SSR3, SSR4, ST13, ST13P4, ST13P5, ST6GALNAC1, STAT1, STAU1, STAU2, STIP1, ZNRD2
